Transcription factor: SKOR1 (SKI family transcriptional corepressor 1)
Species: Homo sapiens
Database: ChEA3 tissue library, upper GI
Content: genes co-expressed with the factor in samples of this tissue

Co-expressed genes (300):
UHRF2P1 RBBP4P2 CDRT15P1 KRT8P46 IL9RP3 RP11-77K12.5 ZBTB32 UOX RP11-508N22.9 IGKV3OR2-268 OR10AB1P AC093724.2 SERTM2 RP3-465N24.5 KRT18P7 AP002884.2 SPDYE18 CATSPERZ PRSS51 BMS1P3 RP11-495P10.10 TUBA3D FDPSP7 FAM91A3P MYADML2
HNRNPA1P7 IFNWP19 LDHAL6B GAPDHS AC068279.3 TRIM17 BMS1P7 AC010547.9 SFTA3 AC092835.2 GRIFIN ANKRD18CP AC012501.3 LRRC37A15P MAL2 RNF2P1 DUXAP8 NLRP3P1 RP11-618P13.1 NUS1P2 RP11-1221G12.2 HPD UBE2L4 CTD-2547E10.6 ENPP7P3
AC027682.1 CPO ADAM21 CTD-2575K13.6 CYP27B1 FRG2KP ZNF705EP RP11-403P17.5 MED28P7 RP11-73B2.6 RBMY2BP RP11-55J15.2 UBE2L2 RP11-885B4.2 OOSP1 XXBAC-BPG32J3.20 EIF4BP2 MT1DP SPTLC1P1 CYP4F25P RP11-262H14.11 RP11-50E11.2 C5orf67 MRPS6P2 RP11-100G15.12
LBP RP11-1036E20.7 RBMY2AP MAGEB17 CYP4A26P RP11-274B21.13 RP11-141C7.5 ACOT6 AC130709.1 KRT37 NUP210P3 RP11-403I13.9 RP11-474N8.9 CTD-2007N20.1 TRGV1 RP1-172H20.4 RP11-65N13.6 SAA2-SAA4 DDIT4L RP11-84A14.6 TUBA3E RP11-303G3.6 OR5BK1P RP11-236F9.2 SAA4
RP11-132M7.2 GPR79P RPL23AP51 RP11-369J21.13 FAM238A KRT18P60 XXBAC-BPG181B23.6 RP11-69H7.2 OR5E1P PFN1P10 AC131097.4 RP11-403I13.4 RPL23AP1 AC004381.8 BEND3P3 CLDN34 HMGN2P28 ANTXRLP1 BP-2171C21.2 RP11-404P21.9 KCNK4 SYNM PGBD4P3 NDUFV2P1 AC018804.6
AP005242.1 RP11-723O4.3 ZBTB45P2 AC096579.13 KRTAP5-2 RP1-172N19.1 PDZK1P1 ANKRD20A17P IGKV1D-33 IGKJ2 HHATL TMEM61 CTC-250P20.2 CTD-2285G11.1 MT1CP CH17-478G19.2 AQP2 TRGV4 ULK4P2 DRC11L AC010642.2 RIOX1 RP11-106M3.2 ST3GAL1P1 DEFB109B
TRGV2 RP11-193F5.4 MYOT RP11-23J9.7 MYBPC1 DPPA2P4 GCSHP3 OR7E28P ENPP7P4 RNY4P13 FAM25BP OR52V1P IGKJ1 AL450992.6 AC007272.3 TSSK1B ANTXRL OR8T1P NBPF7P ZBTB45P1 RP11-613H2.1 RP3-511B24.5 PPP1R2P2 PPP1R2P1 RP11-58C22.1
RP11-690I21.3 HCG22 CACNA1S IFITM4P LDC1P OR2C3 WHR1B HSD3B1 PDPK2P RP11-392E22.5 RBMY2CP RBMY2DP TTN PKD1L3 IGHE TP53TG3D PCBP2P1 UGT2B27P RP11-343C2.9 SIGLEC22P AC114737.3 LMOD1 IGHGP AGAP13P TRBV27
CTD-2313N18.7 KRT8P47 BMS1P21 SNX18P26 TSSK2 RP11-741G21.1 RP11-96A1.4 RP11-848G14.2 OR6E1P RP11-23J9.6 TMSB4XP6 ORM1 ACTG1P10 IGKJ4 RP11-157L3.6 C3orf85 NBPF5P GS1-259H13.13 BPIFB9P RP11-645C24.4 TPBGL PSPC1P1 CDRT15 NRN1L NBEAP3
RP11-1280N14.3 RP11-346M5.1 IMPA1P1 RP5-1173I20.1 HMGN2P35 RP11-81A22.5 RP11-27I1.4 RP11-402G3.3 RP11-119D9.4 CSPG4P13 RP11-702H23.2 AC003958.1 KRT41P SIGLEC6 RAB40AL UMOD OR5BT1P YTHDF3 RP11-274B21.2 TRGV3 RP11-15B24.3 RP11-119J18.1 ZP3RP OR52H2P RP11-119F19.4
REG3G RP13-228J13.10 PARP4P3 HSFY2 RP11-231I13.2 XX-FW81066F1.2 FAM90A12 POLDIP2 YWHAEP3 OR5BA1P RP11-454P7.3 RP11-192N10.2 AF001550.9 RPSAP65 CYP4F2 MRPL35P3 NR2E3 AC073464.7 AC092573.2 C3orf80 FGL1 ASS1P1 SLC25A24P1 CICP4 DPYS
GOLGA8M HCG27 CALML3 AC144568.4 AC007389.1 OR1H1P RNASE2 RP11-403F21.4 HMGN2P38 TRGV5 MYH7 SYT14P1 OR6F1 RP11-551L14.8 CRP PCBP2 LILRA3 ZNF729 AC243587.1 HMGN2P5 RP11-605P22.1 AL365273.1 BLID CAPN3 PRR13P1
